Dystrophin Glycoprotein Complex Signaling in Muscular Dystrophies
Homo sapiens, Enrichr library Elsevier Pathway Collection

Set type: genes taking part in a curated pathway
Resource: http://www.transgene.ru/disease-pathways/

Genes (29):
AKT1, CAT, CAV3, DGKZ, FOXO1, GRB2, JUN, MAPK8, MAST2, MEF2A, MEF2C, MTOR, MYOD1, MYOG, NFATC1, NFKBIA, NOS1, PAK1, PDPK1, PTEN, PTK2, PTK2B, RAC1, SOD1, SOD2,
SOS1, SRC, TRPC1, UTRN
